nuclear pore localization
Xenopus tropicalis, Gene Ontology annotations

Any process in which nuclear pores are transported to, or maintained in, a specific location.

Identifier: GO:0051664
Synonyms: establishment and maintenance of nuclear pore localization; nuclear pore localisation
Parent terms: is a nucleus organization; is a protein-containing complex localization; is a localization within membrane
Aspect: biological process
Evidence codes: IBA biological aspect of ancestor

Genes annotated directly: involved in, IBA (4):
lmnb2, lmnb1, lmnb3, lmna
